GO term: peptidyl-tyrosine autophosphorylation
Species: Caenorhabditis elegans
Database: Gene Ontology annotations
Description: The phosphorylation by a protein of one or more of its own tyrosine amino acid residues, or a tyrosine residue on an identical protein.
Identifier: GO:0038083
Synonyms: tyrosine autophosphorylation
Parent terms: is a peptidyl-tyrosine phosphorylation; is a protein autophosphorylation
Aspect: biological process
Evidence codes: IMP mutant phenotype

Genes annotated directly (1):
- svh-2 (Tyrosine-protein kinase receptor svh-2): involved in, IMP PMID:22388962
